Organism: Homo sapiens
Source: Harmonizome dataset Pathway Commons Protein-Protein Interactions
Set type: interacting protein
Association: protein-protein associations from low-throughput or high-throughput protein-protein interaction data
Measurement: association by data aggregation

Genes (510):
ABCF1, ABCF3, ACTB, ACTL6A, ACTR1A, ACTR2, ADNP, AFG2A, AHNAK, AKAP8, ANAPC1, ANAPC2, ANAPC7, ANLN, ANXA11, ANXA7, AP1B1, ARCN1, ARFIP1, ARGLU1, ARHGEF1, ARHGEF2, ARID1A, AURKB, BAZ1A,
BCAS2, BCLAF1, BID, BRD2, BRD4, BRD7, BRD8, BTAF1, BUB1, BUB1B, BUB3, BZW1, CAPG, CAPZA1, CARD10, CCNB1, CCT2, CCT3, CCT4, CCT5, CCT6A, CCT7, CCT8, CDC16, CDC20,
CDC23, CDC27, CDC5L, CDC73, CDK9, CDKN2AIP, CHD1L, CHD8, CHEK1, CHERP, CKAP5, CLASP1, CLINT1, CNOT1, CNOT10, CNOT12, CNOT3, COPA, COPB1, COPB2, COPG1, COPG2, COPS5, CPSF2, CPSF3,
CPSF7, CSE1L, CSNK2A1, CSTF3, CTNNA1, CTNND1, CUL1, CWC15, DCTN2, DDB1, DDX17, DDX19A, DDX19B, DDX39A, DDX39B, DDX3X, DDX41, DDX42, DDX47, DDX5, DDX6, DEPDC7, DIAPH1, DIDO1, DMAP1,
DNAJA1, DNM1L, DNM2, DOCK5, DOCK8, DRG1, DSP, DTYMK, DYNC1H1, DYNC1LI1, DYNC1LI2, ECT2, EDC4, EEF1A1, EFTUD2, EGFR, EHD1, EHD4, EHMT1, EIF2B4, EIF2D, EIF2S3, EIF3B, EIF3G, EIF3I,
EIF4A1, EIF4A2, EIF4A3, EIF4G2, EIF5B, ELAVL1, ELF2, ELP1, ENAH, EPB41L3, EPPK1, EPS8L2, ERAL1, ERCC1, ERCC6L, ETF1, ETV6, EWSR1, EXOC2, EXOC4, EXOC5, EXOC7, EXOSC10, FAF1, FANCD2,
FANCI, FASN, FEN1, FERMT1, FHOD1, FUS, GAPDH, GATAD2A, GCN1, GEMIN4, GEMIN6, GMPS, GNAS, GNB3, GOLGB1, GPS2, GSDME, GTF2I, GTF3C2, GTF3C5, GTPBP1, GULP1, HAUS7, HBS1L, HDAC1,
HDAC2, HDLBP, HELLS, HIC2, HIP1R, HIRA, HLTF, HNF4A, HNRNPA2B1, HNRNPC, HNRNPF, HNRNPH1, HNRNPK, HNRNPM, HNRNPU, HSP90AA1, HSP90AB1, HSP90B1, HSPA12A, HSPA5, HSPA6, HSPA8, HSPB1, HSPD1, HUWE1,
ILF2, INTS1, INTS3, INTS6, INTS8, IPO5, IPO7, IPO9, IQGAP1, ITPK1, KANSL1, KDM1A, KHDRBS1, KIF11, KIF21A, KIF2C, KIF4A, KNL1, KPNA2, KPNB1, LAS1L, LENG9, LIMS1, LMNA, LMO7,
LRRC1, LRRC40, LRWD1, LSM2, MACF1, MAD1L1, MAD2L2, MAGEE2, MAP2K4, MAP2K7, MAP7, MARK2, MATR3, MDN1, MED12, MED12L, MED16, MED4, MELK, MPP2, MRE11, MSH2, MSH6, MTA2, MTA3,
MTREX, MVP, MYBBP1A, MYH9, MYO15B, NABP2, NACC1, NAT10, NBN, NCAPD2, NCAPH, NCOR1, NDC80, NELFB, NF1, NFKB2, NIBAN2, NIPBL, NONO, NPM1, NRG1, NSF, NSUN5, NUDC, NUDT21,
NUF2, NUP107, NUP155, NUP93, ORC2, ORC3, OXSR1, PAK4, PARP1, PARVA, PARVB, PCBP1, PCBP2, PCNT, PDLIM7, PELO, PFKM, PFKP, PHGDH, PICALM, PKN2, PLEC, PLK1, PLRG1, PNN,
POLD1, POLR1C, POLR3D, POLR3E, PPFIA1, PPIL2, PPM1D, PPP1CA, PPP2R1A, PRKDC, PRP4K, PRPF19, PRPF3, PRPF6, PRPF8, PSMC1, PSMC2, PSMC3, PSMC4, PSMC5, PSMC6, PSMD1, PSMD11, PSMD12, PSMD13,
PSMD2, PSMD3, PSTPIP2, PTBP1, PTBP2, PTBP3, PUM1, RACGAP1, RAD18, RAD50, RALY, RANBP2, RANGAP1, RAVER1, RBBP4, RBBP5, RBBP7, RBM10, RBM17, RBM39, RBM4, RBM45, RBM7, RBMX, RCOR1,
RFC2, RFC3, RFC4, RFC5, RFX1, RFX5, RIF1, RNF130, RNF17, RNF32-DT, ROCK2, RPL13, RPL22, RPL24, RPL31, RPLP0, RPS13, RPS6KA4, RPS6KB2, RTCB, RUVBL1, RUVBL2, RXRB, SART1, SCAF8,
SCRIB, SCYL2, SEC23A, SEC24C, SEH1L, SENP3, SEPTIN9, SETX, SF3A1, SF3A2, SF3A3, SF3B1, SF3B2, SF3B3, SFI1, SFPQ, SHC1, SHROOM3, SIN3A, SMARCA5, SMARCAD1, SMARCB1, SMARCC1, SMARCC2, SMARCD1,
SMARCE1, SMC1A, SMC2, SMC3, SMC4, SMCHD1, SMN2, SNAPC4, SNRNP200, SNRNP40, SNRNP70, SNRPA, SNRPA1, SNRPD1, SNRPD3, SNRPE, SNW1, SNX12, SNX2, SPEN, SPTAN1, SPTBN1, SREK1, SRP54, SRP68,
SRP72, SRRM1, SRSF1, SRSF2, SRSF4, SRSF7, SSUH2, STAB1, STAG2, STAT3, STK24, SUGT1, SUMO1, SUPT16H, SYMPK, TAF15, TAF5L, TANC2, TARDBP, TBL1XR1, TCP1, THAP1, THRAP3, TIAL1, TLN1,
TLN2, TMOD3, TMPO, TNFAIP2, TNPO1, TOE1, TPR, TPX2, TRAP1, TRIM21, TRIM28, TRIP13, TRMT1L, TRRAP, TRUB1, TSG101, TUBA1C, TUBA4A, TUBB, TUBB4B, TUBG1, TUBGCP2, TUBGCP3, TUBGCP4, TWF1,
U2AF1, U2AF2, U2SURP, UBA5, UBC, UBE2M, UBE2N, UBE2S, UBL4A, UBN1, UCHL5, UMPS, UNC45A, UPF1, UPF2, USO1, USP10, USP24, USP39, VIM, VPS33A, VPS33B, VPS36, VPS51, WDR18,
WDR33, WRNIP1, XPO5, XRN2, YEATS4, YLPM1, YWHAE, ZBTB7C, ZC3HC1, ZNF638

Gene set: PRCC
papillary renal cell carcinoma (translocation-associated). This gene encodes a protein that may play a role in pre-mRNA splicing. Chromosomal translocations (X;1)(p11;q21) that result in fusion of this gene to TFE3 (GeneID 7030) have been associated with papillary renal cell carcinoma. A PRCC-TFE3 fusion protein is expressed in affected carcinomas and is likely associated with altered gene transactivation. This fusion protein has also been associated with disruption of the cell cycle.[provided by RefSeq, Aug 2010] (NCBI Entrez Gene Database, 5546)
Link: http://www.ncbi.nlm.nih.gov/gene/5546
